axo-dendritic transport (GO:0008088)
Drosophila melanogaster, FlyEnrichr library GO Biological Process 2018

Set type: genes annotated to a Gene Ontology biological process

Genes (17):
- stai (stathmin)
- sw (short wing)
- Khc (Kinesin heavy chain)
- Lis-1 (Lissencephaly-1)
- Atg1 (Autophagy-related 1)
- futsch (futsch)
- Lrrk (Leucine-rich repeat kinase)
- Vap33 (VAMP-associated protein 33kDa)
- Dlic (Dynein light intermediate chain)
- unc-104 (uncoordinated-104)
- pk (prickle)
- Unc-76 (Uncoordinated 76)
- Sac1 (Sac1 phosphatase)
- Dhc64C (Dynein heavy chain 64C)
- htt (huntingtin)
- syd (sunday driver)
- Mob4 (MOB kinase activator 4)
